# SYT11

Organism: Homo sapiens
Source: miEAA, NPInter mature

microRNAs (80):
- hsa-miR-10b-3p
- hsa-miR-1207-3p
- hsa-miR-122-3p
- hsa-miR-124-3p
- hsa-miR-1246
- hsa-miR-1257
- hsa-miR-1262
- hsa-miR-1279
- hsa-miR-1289
- hsa-miR-130a-3p
- hsa-miR-130b-3p
- hsa-miR-1323
- hsa-miR-134-5p
- hsa-miR-139-3p
- hsa-miR-141-3p
- hsa-miR-147a
- hsa-miR-16-1-3p
- hsa-miR-200a-3p
- hsa-miR-2114-3p
- hsa-miR-216a-3p
- hsa-miR-2276-3p
- hsa-miR-23a-3p
- hsa-miR-23b-3p
- hsa-miR-300
- hsa-miR-302c-3p
- hsa-miR-3065-3p
- hsa-miR-30a-3p
- hsa-miR-30d-3p
- hsa-miR-30e-3p
- hsa-miR-3118
- hsa-miR-3120-3p
- hsa-miR-3144-3p
- hsa-miR-3175
- hsa-miR-3198
- hsa-miR-320a-3p
- hsa-miR-320b
- hsa-miR-320c
- hsa-miR-320d
- hsa-miR-33b-3p
- hsa-miR-377-3p
- hsa-miR-380-3p
- hsa-miR-381-3p
- hsa-miR-425-3p
- hsa-miR-4272
- hsa-miR-4278
- hsa-miR-4279
- hsa-miR-4282
- hsa-miR-4291
- hsa-miR-4298
- hsa-miR-4309
- hsa-miR-4310
- hsa-miR-4325
- hsa-miR-4328
- hsa-miR-450b-3p
- hsa-miR-466
- hsa-miR-490-3p
- hsa-miR-491-3p
- hsa-miR-495-3p
- hsa-miR-507
- hsa-miR-514a-3p
- hsa-miR-514b-3p
- hsa-miR-545-3p
- hsa-miR-557
- hsa-miR-5688
- hsa-miR-570-3p
- hsa-miR-581
- hsa-miR-586
- hsa-miR-587
- hsa-miR-628-3p
- hsa-miR-650
- hsa-miR-7-1-3p
- hsa-miR-7-2-3p
- hsa-miR-758-3p
- hsa-miR-765
- hsa-miR-769-3p
- hsa-miR-876-3p
- hsa-miR-891b
- hsa-miR-936
- hsa-miR-939-5p
- hsa-miR-942-5p
